Organism: Mus musculus
Source: MSigDB 2026.2.Mm, GO biological process

Members (36):
Adcy10 Adora2b Adra2a Adra2c Adrb1 Adrb2 Adrb3 Arg2 Arhgap42 Atp1a2 Atp2a1 Bin1 C3 Calca Calcrl Dbn1 Dock4 Dock5 Grk2 Gucy1a1 Ins1 Ins2 Irag1 Kcnma1 Pde5a
Prkg1 Ptger2 Ptger3 Ptger4 Ptgs2 Rgs2 Sod1 Sri Stub1 Tnnt1 Zc3h12a

Gene set: GOBP_NEGATIVE_REGULATION_OF_MUSCLE_CONTRACTION
negative regulation of muscle contraction
Exact source: GO:0045932
